Hax1 (HCLS1 associated X-1)
Mus musculus, RegNetwork

Targets (7):
- Arrb1 (arrestin, beta 1)
- Atp2a2 (ATPase, Ca++ transporting, cardiac muscle, slow twitch 2)
- Hcls1 (hematopoietic cell specific Lyn substrate 1)
- Pelo (pelota mRNA surveillance and ribosome rescue factor)
- Pkd2 (polycystin 2, transient receptor potential cation channel)
- Plcg2 (phospholipase C, gamma 2)
- Stat3 (signal transducer and activator of transcription 3)
